GO term: inositol-1,3,4,5,6-pentakisphosphate 3-phosphatase activity
Species: Sus scrofa
Database: Gene Ontology annotations
Description: Catalysis of the reaction: 1D-myo-inositol 1,3,4,5,6-pentakisphosphate + H2O = 1D-myo-inositol 1,4,5,6-tetrakisphosphate + phosphate.
Identifier: GO:0030351
Parent terms: is a inositol pentakisphosphate phosphatase activity
Aspect: molecular function
Evidence codes: IBA biological aspect of ancestor; IEA electronic annotation

Genes annotated directly (1):
- MINPP1 (multiple inositol-polyphosphate phosphatase 1): enables, IBA; IEA
